negative regulation of xenobiotic detoxification by transmembrane export across the plasma membrane (GO:1905700)
Homo sapiens, miEAA, GO Annotations mature

microRNAs (13):
hsa-miR-129-5p, hsa-miR-133a-3p, hsa-miR-508-5p, hsa-miR-9-3p, hsa-miR-1-3p, hsa-miR-186-5p, hsa-miR-495-3p, hsa-miR-133b, hsa-miR-451a, hsa-miR-873-5p, hsa-miR-185-5p, hsa-miR-326, hsa-miR-34b-5p
